# GOBP_MATURE_CONVENTIONAL_DENDRITIC_CELL_DIFFERENTIATION

Organism: Mus musculus
Source: MSigDB 2026.2.Mm, GO biological process

mature conventional dendritic cell differentiation

Members (5):
- Ccl19 (C-C motif chemokine ligand 19)
- Ccr7 (C-C motif chemokine receptor 7)
- Taok3 (TAO kinase 3)
- F2rl1 (F2R like trypsin receptor 1)
- Prtn3 (proteinase 3)

Exact source: GO:0097029
